Set: PMC8901817-13238 2021 860 MOESM4 ESM.xls-Exo Down hPMSC-Upstream Regulator
Species: Homo sapiens
Database: Enrichr library Rummagene signatures
Study: PMC8901817
Set type: gene sets mined from supplementary tables of open-access papers
Resource: https://rummagene.com/

Labelled down (1033):
A2M, ABCA1, ABCB4, ABCB7, ACKR3, ACO1, ACOT13, ACOX1, ACSL4, ACSL6, ACTB, ACTN4, ACVR1, ACVRL1, ADAM10, ADAM12, ADAMTS12, ADCYAP1, ADIPOQ, ADIPOR1, ADORA2A, ADRA1A, ADRA1B, ADRA1D, ADRB1,
AEBP1, AGER, AGT, AHR, AIP, AKT1, AKT2, ALB, ALDH1A2, ALKBH5, AMBRA1, AMELX, AMELY, AMH, ANGPT2, ANLN, ANXA6, ANXA7, AP2M1, APAF1, APC, APOA1, APOC3, APOE, APP,
AQP1, AR, ARID2, ARNT, ARNT2, ATF2, ATF3, ATF4, ATG16L1, ATG7, ATN1, ATP5IF1, ATP8A2, ATXN3, ATXN7, BACH1, BAHCC1, BCAP31, BCL2L1, BCL6, BDNF, BHLHE40, BMAL1, BMP1, BMP10,
BMP15, BMP2, BMP4, BMP6, BMP7, BMPER, BMPR1B, BMPR2, BMX, BRAF, BRCA1, BRD2, BRD4, BSCL2, BTG2, C3AR1, C5, CA9, CAMK2D, CAPN3, CARM1, CASP1, CASZ1, CAT, CAV1,
CBFA2T3, CBL, CBLB, CBLC, CBX5, CCAR1, CCL18, CCL2, CCL3, CCL3L1, CCL3L3, CCL5, CCN2, CCN3, CCN6, CCNC, CCND1, CCNT1, CCR2, CD28, CD38, CD4, CD40, CD40LG, CD44,
CD5, CD9, CD93, CDC73, CDH11, CDK19, CDK9, CDKN1B, CEBPA, CEBPB, CEBPD, CERS5, CFTR, CGA, CHADL, CHCHD5, CHD4, CHI3L1, CHUK, CIDEC, CIP2A, CISH, CITED1, CLCN1, CLDN1,
CLDN7, CLEC11A, CLEC4G, CLOCK, CNOT7, CNR1, CNTF, COL17A1, COL18A1, COL4A3, COL5A1, COL7A1, COLQ, COP1, CPE, CPXM1, CREB1, CREBBP, CREBZF, CRTC1, CSF1, CSF2, CSF3, CSF3R, CSH1,
CSH2, CSHL1, CSNK2B, CTCF, CTF1, CTNNB1, CTR9, CTSG, CUL3, CUX1, CX3CL1, CXCL12, CXCR4, CYP19A1, CYP1A2, CYP2E1, DAB2IP, DCAF1, DCN, DDIT3, DDR2, DGCR8, DICER1, DIO2, DIO3,
DLX5, DMD, DNAH8, DNAJC3, DNASE2, DNMT3A, DNMT3B, DRD2, DRD5, DSCAM, DSCAML1, DSPP, DUSP1, DUSP5, DYSF, E2F3, EBF1, EBF2, ECSIT, EDN1, EDNRA, EED, EEF2K, EFEMP2, EFNB1,
EFNB2, EGF, EGFR, EGLN1, EGR1, EGR2, EGR3, EHMT1, EIF2AK2, EIF2S1, ELANE, ELAVL1, ELK1, EOGT, EOMES, EP300, EPAS1, EPHB4, EPO, EPOR, ERBB2, ERBB3, ERBB4, ERH, ESR1,
ESR2, ETS1, ETS2, ETV5, EZH2, F2, F2R, F2RL1, FABP1, FAF1, FAM3B, FANCD2, FAS, FASLG, FASN, FBLN2, FBXL5, FBXO32, FBXO42, FCGR2A, FDFT1, FEV, FGF1, FGF10, FGF12,
FGF13, FGF18, FGF2, FGF21, FGF7, FGF8, FGF9, FGFR1, FGFR2, FH, FMR1, FN1, FNDC5, FOS, FOSB, FOSL1, FOSL2, FOXA1, FOXA2, FOXC2, FOXF1, FOXF2, FOXL2, FOXO1, FOXO3,
FOXO4, FOXP1, FOXP3, FRS2, FSHR, FSTL3, FTH1, FTMT, FUT8, FZD7, FZD8, GABPA, GAPDH, GAS6, GATA3, GATA4, GATA6, GBX2, GCG, GDF11, GDF2, GDF9, GFI1, GH1, GH2,
GHRL, GLI1, GLIPR2, GMNN, GNA11, GNA14, GNA15, GNAQ, GNAS, GNE, GNRH1, GPD1, GPER1, GPS2, GPX1, GREM1, GRIN3A, GRN, GSR, GSTO1, H2AX, H3C13, H3C14, H3C15, HAO1,
HAS2, HDAC10, HDAC2, HDAC4, HEY1, HGF, HIC1, HIF1A, HIPK1, HIPK2, HIVEP3, HLX, HMGA1, HMGB2, HMOX1, HMX2, HNF1A, HNF4A, HNRNPA2B1, HNRNPAB, HNRNPK, HOXA10, HOXA11, HOXA13, HOXA3,
HOXA9, HOXC11, HOXC6, HOXC8, HOXC9, HOXD11, HRAS, HSD11B1, HSF1, HSPA9, HSPG2, HTR2C, HTR4, HTT, IBSP, ICMT, ID1, ID2, ID3, IDH1, IFIH1, IFITM1, IFITM3, IFNA1, IFNA10,
IFNA13, IFNA14, IFNA16, IFNA17, IFNA2, IFNA21, IFNA4, IFNA5, IFNA6, IFNA7, IFNA8, IFNAR1, IFNAR2, IFNB1, IFNE, IFNG, IFNGR1, IFNL1, IFNL2, IFNL3, IFT57, IGF1, IGF2, IGF2R, IGFBP2,
IGFBP4, IHH, IKBKB, IKBKG, IKZF1, IKZF3, IL10, IL10RA, IL11, IL11RA, IL12RB1, IL13, IL15, IL17A, IL17F, IL18, IL1A, IL1B, IL1R1, IL1RN, IL2, IL27, IL31RA, IL33, IL4,
IL5, IL6, IL6R, IL7, INHA, INHBA, INHBB, INS, INSIG1, INSIG2, INSR, IRF1, IRF2, IRF3, IRF6, IRF7, IRF8, IRF9, IRGM, IRS1, IRX1, ISG15, ISL1, ITGA1, ITGA11,
ITGA5, ITGA9, ITGB1, ITK, JAG1, JAK1, JUN, JUNB, JUND, KCNE3, KCNK2, KDM1A, KDM3B, KDM8, KEAP1, KIF1B, KITLG, KLF11, KLF2, KLF3, KLF4, KLKB1, KMT2D, KRAS, KRIT1,
LAMC1, LCAT, LCN2, LDB1, LEF1, LEP, LEPR, LGALS1, LGALS3, LGI1, LGR4, LGR5, LHCGR, LHX1, LHX2, LIF, LILRA1, LILRA2, LILRA3, LILRA4, LILRA6, LILRB1, LILRB2, LILRB5, LIPE,
LMNA, LMNB1, LMO2, LPL, LRP1, LRP5, LRP6, LRP8, LRPAP1, LRRC26, LTBP4, LTBR, LY6E, LY6K, LYN, MAFB, MAFF, MAFG, MAFK, MAGED1, MAML1, MAP2K1, MAP2K3, MAP2K6, MAP2K7,
MAP3K1, MAP3K14, MAP3K4, MAP3K7, MAP3K8, MAP4K4, MAPK1, MAPK12, MAPK14, MAPK3, MAPK6, MAPK7, MAPK8, MAPK9, MAPKAP1, MAPT, MAVS, MAX, MBD1, MBD2, MBD3, MBIP, MBNL1, MBTD1, MBTPS1,
MDM2, MECP2, MED16, MED28, MEF2C, MEF2D, MEIS2, MEOX2, MET, METTL3, MEX3A, MFSD2A, MGP, MIF, MITF, MLXIP, MMP7, MMP9, MOAP1, MPO, MRPS18B, MRTFA, MRTFB, MSRA, MSTN,
MSX2, MTA1, MTF1, MTF2, MTG1, MTOR, MUC1, MUSK, MYB, MYBBP1A, MYD88, MYF6, MYOC, MYOCD, MYOD1, MYRF, NAB2, NCAM1, NCF1, NCF1B, NCF1C, NCF2, NCOA2, NDP, NEDD9,
NEUROG1, NF2, NFAT5, NFE2L2, NFIB, NFIX, NFKB2, NFKBIA, NFYB, NGF, NKAP, NKX2-1, NKX2-3, NKX3-1, NKX3-2, NME3, NOCT, NOG, NOS2, NOS3, NOTCH1, NOX1, NOX4, NPAS4, NPC1,
NPC2, NPFF, NPPB, NPPC, NR1H2, NR1H3, NR1H4, NR1I2, NR1I3, NR3C1, NR3C2, NR4A1, NR4A3, NR5A2, NRAS, NREP, NRXN1, NSD1, NSD2, NSUN6, NT5E, NTRK1, NTRK2, NUPR1, OGA,
OGT, OLR1, OSBPL8, OSM, OSMR, OSR2, OTX2, P2RX4, P2RY4, P2RY6, PAF1, PAK2, PANX1, PARP9, PARPBP, PAX3, PAX7, PCYT1A, PDE6B, PDE8A, PDGFB, PDLIM1, PDLIM2, PDX1, PELP1,
PENK, PFKFB3, PFN1, PGK1, PGR, PIAS3, PIK3CA, PIK3CG, PIK3R1, PITX2, PKD1, PKNOX2, PLA2R1, PLAA, PLAG1, PLAU, PLCL1, PLCL2, PLIN5, PLK1, PML, PNPLA8, PNPT1, POMC, POR,
POSTN, POU2F1, POU4F1, POU5F1, POU5F1B, PPARA, PPARG, PPARGC1A, PPIF, PPIG, PPP3CA, PPP4R3A, PRDM1, PRDM16, PRDM8, PRKAA1, PRKAA2, PRKACA, PRKAG3, PRKCA, PRKCD, PRKCE, PRKG1, PRKRA, PRL,
PRLR, PRMT1, PRMT5, PRNP, PROC, PROCR, PRRX2, PSMB11, PTBP1, PTEN, PTF1A, PTGER4, PTGES3, PTGS1, PTGS2, PTH, PTH1R, PTHLH, PTK2, PTN, RAC1, RAC2, RAD21, RAF1, RAPGEF3,
RAPGEF4, RARA, RARB, RARG, RASSF1, RBPJ, RC3H1, RCE1, RELA, RELB, RET, RETNLB, RGS2, RGS4, RHO, RHOA, RHOC, RHOJ, RIGI, RIOX1, RIPK2, RLN1, RLN2, RNASEH2A, RNF31,
RNF40, ROCK2, ROR1, RORA, RORC, RPTOR, RUNX1, RUNX2, RUNX3, RXFP2, RXRA, RXRB, RYR2, S100A11, S100A4, S100A8, S100A9, S1PR1, S1PR3, SAA1, SAA2, SAFB, SAMHD1, SAMSN1, SATB1,
SBDS, SCARB1, SDC4, SEL1L, SEMA7A, SENP3, SERPINF1, SERTAD2, SETD2, SETDB1, SFRP1, SGCB, SH2B3, SHARPIN, SHC1, SHH, SIM1, SIRT1, SIRT3, SIRT6, SIX5, SKIL, SLC13A1, SLC25A13, SLC2A1,
SLC39A14, SLC39A8, SLCO1C1, SMAD1, SMAD2, SMAD3, SMAD4, SMAD5, SMAD7, SMARCA4, SMARCA5, SMARCB1, SMC3, SMO, SMPD3, SNAI1, SNAI2, SNCA, SND1, SOAT1, SOCS1, SOCS2, SOD1, SOD2, SOST,
SOX1, SOX18, SOX2, SOX3, SOX4, SOX9, SP1, SP110, SP3, SP7, SPARC, SPHK1, SPI1, SPIN1, SPINDOC, SPINT1, SPP1, SPRY1, SPTLC2, SQSTM1, SRA1, SREBF1, SREBF2, SRF, SRGN,
SS18, ST6GALNAC1, STAT1, STAT2, STAT3, STAT4, STAT5A, STAT5B, STAT6, STEAP3, STIM1, STK4, STK40, STRA6, STX2, SULF2, SULT1E1, SUPT16H, SUZ12, SYVN1, TAB1, TAF4, TAF4B, TARDBP, TAS1R3,
TBXA2R, TCF12, TCF21, TCF3, TCF4, TCF7L1, TCF7L2, TCL1A, TDO2, TEAD1, TEAD2, TEAD3, TEAD4, TENM1, TERF2IP, TERT, TET2, TET3, TFAP2A, TFAP2C, TFEB, TFF3, TFRC, TGFA, TGFB1,
TGFB2, TGFB3, TGFBR1, TGFBR2, TGM2, THRA, THRAP3, THRB, THY1, TIMP1, TIMP3, TINCR, TLR2, TLR3, TLR4, TLR9, TMBIM1, TNC, TNF, TNFAIP2, TNFRSF14, TNFRSF1A, TNFRSF1B, TNFRSF8, TNFSF10,
TNFSF11, TOX, TP53, TP63, TP73, TPM3, TRAF3IP2, TREM1, TRHR, TRIM24, TRIM28, TRPA1, TRPS1, TRPV4, TSC1, TSC2, TSHZ3, TSLP, TSPO, TWIST1, TWIST2, TWNK, TXNRD1, UBD, UBQLN2,
UCHL1, UCP1, USF1, USF2, USP18, USP19, USP41P, VCAN, VEGFA, VEGFB, VGLL3, VHL, WAC, WBP2, WNT1, WNT10B, WNT3A, WNT5A, WT1, WWTR1, XDH, YY1, ZBTB16, ZBTB20, ZBTB7B,
ZDHHC2, ZDHHC5, ZFPM1, ZMPSTE24, ZMYND10, ZNF106, ZNF148, ZUP1
